# PMC6145927-41467 2018 5729 MOESM6 ESM.xlsx-Breast Phenotype Genesets-CHARAFE BREAST CANCER LUMINAL VS BASAL DN

Organism: Homo sapiens
Source: Enrichr library Rummagene signatures
Set type: gene sets mined from supplementary tables of open-access papers
Resource: https://rummagene.com/

Labelled down (443):
PYHIN1, ATP1A1, OGFRL1, SVIL, FHL1, LYN, LY6K, EPHA2, GPX8, RALB, IFI44, PLSCR1, MMP14, KLHL29, COL4A1, GSTP1, SMCHD1, FBLIM1, F2RL1, CAVIN1, VSNL1, RUNX3, SH3KBP1, JAG1, ADM,
GFOD1, AKR1B10, F3, OSBPL3, AKT3, HRH1, SERPINB2, GNAL, MTMR2, AGPS, FOSL1, NDFIP2, ARHGAP5, EGFR, ARHGEF28, IFIT3, MNDA, CASP5, TRMT6, CASP4, IL18, KRT6B, SERPINB5, SLC16A1, LOX,
NABP1, ZDHHC2, C1R, PLA2G4A, ANKRD33B, HIF1A, DSE, MDH1, NUDT15, RGS20, GNAI1, LOXL2, ANXA2P2, FKBP1C, CAMTA1, ESYT2, RIPK4, DPYD, DMD, CCDC80, ETF1, ITPRID2, CDC42EP3, BICD2, ADA,
IFI27L2, RGCC, SPTBN1, SLPI, TMEM245, TNFAIP8, IFI27, COPS8, PDZK1IP1, PPP1R14C, MDFIC, MFGE8, RND3, MBP, KLK5, ETS1, CYBRD1, IL7R, MBNL2, CCDC9B, SERPINE2, CXCL1, CDC50A, CMPK1, PPP4R1,
WWTR1, PHLDB2, CXCL3, FERMT1, FMNL2, ANXA4, MAP7D3, SLC6A15, NMI, GBP1, CLMP, LIPG, NT5E, SH3GLB1, KIRREL1, HP1BP3, FKBP1A, KRT6A, BMP1, GABRE, SLC25A37, CD14, CALD1, NR3C1, MICALL1,
NXN, EVA1A, CIBAR1, TNFRSF10D, ITGA6, TUBA4A, TGFA, INHBA, REXO2, ITGB1, CFI, EMP1, HTRA1, STAMBPL1, NAB1, FAP, B2M, MBNL1, GPX1, NFE2L2, PHLDA1, SEL1L3, IL1A, UPP1, YAP1,
ABCD3, EXT1, COTL1, CD44, KLF5, STAT3, PLAU, VAMP3, SRPX, IGF2BP3, PELO, TNFRSF10A, MYL12A, GART, NUP50, GPM6B, ANKH, SNX7, ARPC2, PRSS12, EVA1C, CFLAR, LAMC2, CHST3, TKT,
S100A2, TNFAIP3, CORO1C, PM20D2, UBE2E3, SACK1A, KIF1B, TUBB6, NSFL1C, FDFT1, CCNYL3, ETS2, OSMR, SACK1D, RBMS3, TAX1BP3, MT1X, KRT17, MYO1E, PKN2, CFL2, PDGFC, S100A10, ZC3H12C, NAV2,
ACTN1, CCDC28A, FAM171A1, TP63, MYO1B, CD59, PGM2, PARP4, FZD6, DCBLD1, IRX1, P3H2, TOX2, SMAD3, SOX7, GBP3, FSTL1, FGFBP1, BTG3, TNFRSF10B, LBH, CDH3, TRIM29, YBX1, YBX3,
IL1RAP, BICC1, IFI27L1, PKP2, GM2A, DOCK5, DSG2, RBM7, ZMYM6, RBFOX2, IFNGR1, EREG, LAMB3, PSMB8, NDEL1, INPP1, CTSC, CLIC4, SNAI2, ALDH1A3, RNF145, MT2A, PDP1, PXDC1, AMD1,
GBP2, BIN1, ORMDL1, GTF2B, AKR1C2, SGK1, SLC1A3, PTK7, TBC1D1, SCPEP1, KRT6C, ALDH3A2, CSNK2A2, BIRC3, CARD6, GJB3, SRI, RAC2, ARHGAP23, CDCP1, DCTD, TAP2, DEPP1, SCHIP1, ZBTB38,
PERP, AXL, SH3D19, COL4A2, TLE4, OSBPL9, EHBP1, C1S, ANXA2, DST, CRIPT, CFB, MYL12B, STAT4, TGFBI, CAV2, GJC1, CBR1, TBPL1, IL15, CCDC88A, ATP10D, GALNT2, IGF2BP2, FAS,
DSC3, IGFBP7, PTPRM, FNDC3B, RBMS1, KPNA1, MMADHC, KRT14, SFRP1, ELK3, FXYD5, FSCN1, TGFBR2, FRMD6, WDR1, SLC49A4, GNG12, HOXA5, TRIP10, ASXL1, NCK1, EMP3, RIOK3, SPRY2, ARAP3,
BNC1, AKR1C3, MME, CAVIN3, MET, YES1, TMEM154, SLC9A6, WLS, BMAL2, NOB1, NFAT5, SPATS2L, C3, KRT5, ITM2C, SFN, ITGA3, CAV1, ITGB8, DSG3, HSD17B11, IRS2, RRAS2, DIPK1A,
CLIP4, CCNYL2, ANTXR1, CYB5R3, ADD3, CDH13, NNMT, TWIST2, PLAT, TMED5, CRK, NRP1, CYLD, PLS3, SOAT1, HMGA2, UBASH3B, TWSG1, ELL2, HRCT1, HOXA3, PRKD3, FOXQ1, CASP1, AKR1C4,
ICAM1, AKR1B15, CHMP1B, B3GNT5, ANXA3, CEBPD, DNAJB4, CCDC82, MAML2, ATP1B3, HOXA1, GPSM2, TLR2, DUOX1, KLK10, TNFRSF10C, ADORA2B, SKAP2, AKR1C1, PSMB9, MSN, GAS1, CD109, FST, MPZL1,
APOL6, GNA15, PSAT1, ZBTB16, RFLNB, LAMC1, PTGS2, ADRB2, ANXA1, KRT15, RGS2, IGFBP6, PTPN2, SP100, MAP4K4, TM2D1, RALBP1, FGF2, SPX, SIRPA, CCNYL1, LARP6, RETSAT, IL20RB, LAMA3,
STING1, DGKA, CRYAB, DCBLD2, GLIPR1, PRNP, LUZP1, RGL1, NAMPT, SRPX2, KRT16, CDK6, CXCL2, COL8A1, PIK3CD, CCNA1, AKR1B1, TCEAL9

Study: PMC6145927
